# response to bile acid

Organism: Escherichia coli K-12
Source: Gene Ontology annotations
Aspect: biological process
Evidence codes: IDA direct assay

Any process that results in a change in state or activity of a cell or an organism (in terms of movement, secretion, enzyme production, gene expression, etc.) as a result of a bile acid stimulus.

Genes annotated directly (1):
- lpxT (lipid A-core phosphotransferase): involved in, IDA PMID:34017319

Identifier: GO:1903412
Parent terms: is a response to lipid; is a response to oxygen-containing compound
